Organism: Danio rerio
Source: ZFIN single-gene phenotypes, by affected structure or process
Aspect: biological process

Genes whose perturbation gives this phenotype (2):
- bambia (BMP and activin membrane bound inhibitor a): (disrupted) WT + MO2-bambia ZDB-PUB-090106-23; (disrupted) WT + MO1-bambia ZDB-PUB-090106-23
- nfe2 (nuclear factor, erythroid 2): (process quality) nfe2<mi4002/mi4002>; la2Tg (AB/TL) ZDB-PUB-181207-8

Phenotype: thrombocyte activation
A cell activation process that occurs in thrombocytes and consists of a series of progressive, overlapping events including shape change, adhesiveness, and aggregation, which, when carried through to completion, lead to the formation of a stable hemostatic plug. Thrombocytes are nucleated cells found in non-mammalian vertebrates and are involved in hemostasis. They are the functional equivalent of the non-nucleated platelets found in mammals.
Identifier: GO:0071892
Synonyms: blood coagulation, thrombocyte activation
Parent terms: is a cell activation; part of blood coagulation
